Phenotype: frequency of body bends increased
Species: Caenorhabditis elegans
Database: WormBase phenotype annotations
Description: Animals exhibit an increase in the frequency of oscillations between adjacent body segments from that observed for control animals.
Identifier: WBPhenotype:0002348
Synonyms: frequency of sinusoidal movement increased; temporal frequency of sinusoidal movement increased
Parent terms: is a frequency of body bend variant

Genes whose perturbation gives this phenotype (44):
- 21ur-14233 (ncRNA): (allele) WBPaper00043908
- acd-2 (DEgenerin Like): (allele) WBPaper00043908
- apb-1 (AP complex subunit beta): (allele) WBPaper00043908
- C02D4.9 (ncRNA): (allele) WBPaper00043908
- cat-4 (GTP cyclohydrolase 1): (allele) WBPaper00043908
- del-1 (Amiloride-sensitive sodium channel subunit alpha;Degenerin del-1): (allele) WBPaper00043908
- egl-36 (Potassium voltage-gated channel protein egl-36): (allele) WBPaper00043908
- egl-44 (TEA domain-containing protein;Transcription enhancer factor-like protein egl-44): (allele) WBPaper00043908
- flp-11 (SPLDEEDFAPESPLQ-amide): (allele) WBPaper00043908
- flp-16 (GQTFVRF-amide): (allele) WBPaper00043908
- flp-19 (WANQVRF-amide): (allele) WBPaper00043908
- flp-3 (TPLGTMRF-amide): (allele) WBPaper00043908
- gon-2 (LSDAT_euk domain-containing protein;Transient receptor potential channel): (allele) WBPaper00043908
- gpa-14 (Guanine nucleotide-binding protein alpha-14 subunit): (allele) WBPaper00043908
- gpa-17 (G Protein, Alpha subunit): (allele) WBPaper00043908
- gpa-4 (Guanine nucleotide-binding protein alpha-4 subunit): (allele) WBPaper00043908
- gpa-7 (Guanine nucleotide-binding protein alpha-7 subunit): (allele) WBPaper00043908
- ins-31 (INSulin related): (allele) WBPaper00043908
- let-767 (Very-long-chain 3-oxooacyl-coA reductase let-767): (RNAi) WBPaper00061889
- lev-8 (AcetylCholine Receptor): (allele) WBPaper00043908
- M01A10.7 (ncRNA): (allele) WBPaper00043908
- nlp-18 (Neuropeptide-Like Protein): (allele) WBPaper00043908
- nlp-2 (Neuropeptide-Like Protein): (allele) WBPaper00043908
- nlp-8 (SFDRMGGTEFGLM): (allele) WBPaper00043908
- ntfc-1 (Cytosolic purine 5'-nucleotidase): (RNAi) WBPaper00061889
- octr-1 (G-protein coupled receptors family 1 profile domain-containing protein): (allele) WBPaper00043908
- odr-3 (Guanine nucleotide-binding protein alpha-17 subunit): (allele) WBPaper00043908
- pho-1 (Intestinal acid phosphatase): (RNAi) WBPaper00061889
- ser-1 (G-protein coupled receptors family 1 profile domain-containing protein): (allele) WBPaper00043908
- ser-2 (G-protein coupled receptors family 1 profile domain-containing protein;Tyramine receptor Ser-2): (allele) WBPaper00043908
- ser-5 (G-protein coupled receptors family 1 profile domain-containing protein): (allele) WBPaper00043908
- snf-2 (Transporter): (allele) WBPaper00043908
- snf-7 (Transporter): (allele) WBPaper00043908
- T01B6.1 (uncharacterized protein): (allele) WBPaper00043908
- T19A6.1 (PQ-loop repeat-containing protein 1): (allele) WBPaper00043908
- tdo-2 (Tryptophan 2,3-dioxygenase): (allele) WBPaper00050548
- tom-1 (Lethal giant larvae homologue 2 domain-containing protein;V-SNARE coiled-coil homology domain-containing protein): (allele) WBPaper00043908
- trp-2 (Transient receptor ion channel domain-containing protein): (allele) WBPaper00043908
- uaf-1 (Splicing factor U2AF 65 kDa subunit): (allele) WBPaper00046110
- unc-105 (Degenerin-like protein unc-105): (allele) WBPaper00043908
- unc-7 (Innexin;Innexin unc-7): (allele) WBPaper00043908
- unc-9 (Innexin;Innexin unc-9): (allele) WBPaper00043908
- W07E11.1 (glutamate synthase (NADH)): (allele) WBPaper00043908
- ZK1010.t1 (tRNA-Ser): (allele) WBPaper00043908
